RIOK3 (RIO kinase 3)
Homo sapiens, KEA3, BioGRID 2021 library

Content: binding partners from BioGRID

Interacting proteins (30):
TM9SF4, CASP10, ZMAT3, PSMC4, SSR4, UBC, CALM3, MOV10, BCAR1, RUVBL2, PAK2, ELAVL1, MYO1C, RACK1, XPO1, CDC42, TULP3, MAGEA6, GRB7, CREB3L3, BCL2L11, MMGT1, FBL, FBXO25, SMURF1,
OSBPL5, SUPT6H, XRCC3, MYC, PSMB1
